Organism: Rattus norvegicus
Source: miEAA, GO Annotations indirect mature

microRNAs (2):
- rno-miR-7a-5p
- rno-miR-327

microRNA set: chloride channel activity (GO:0005254)
